# regulation of definitive erythrocyte differentiation

Organism: Homo sapiens
Source: Gene Ontology annotations
Aspect: biological process
Evidence codes: IDA direct assay; IEA electronic annotation; IMP mutant phenotype

Any process that modulates the rate, frequency, or extent of definitive erythrocyte differentiation. Definitive erythrocyte differentiation occurs as part of the process of definitive hemopoiesis.

Genes annotated directly (2):
- GATA1 (GATA binding protein 1): involved in, IDA PMID:12200364; IDA PMID:15920471; IEA
- ZFPM1 (zinc finger protein, FOG family member 1): involved in, IDA PMID:15920471; IMP PMID:17207461

Identifier: GO:0010724
Synonyms: regulation of definitive erythropoiesis; regulation of definitive RBC differentiation; regulation of definitive red blood cell differentiation
Parent terms: is a regulation of erythrocyte differentiation
Regulates: regulates definitive erythrocyte differentiation
